stomach
Homo sapiens, Harmonizome dataset HPA Tissue Gene Expression Profiles

A dilatation of the alimentary canal of a vertebrate communicating anteriorly with the esophagus and posteriorly with the duodenum. (BRENDA Tissue and Enzyme Source Ontology, BTO_0001307)

Set type: tissue
Association: gene-tissue associations by differential expression of gene across tissues
Measurement: gene expression by RNA-seq

High expression (660):
A4GNT PGA5 PGA4 XYLT2 KCNE2 MUCL3 GHRL PGA3 CBLIF ATP4B ATP4A MUC5AC MIA3 VSIG1 BARX1 RFLNA GKN1 CA9 GIPR GKN2 TEKT5 TRIM74 DDX60 SLC45A4 ETNK1
TRIM50 ABCC5 FOXP4 GPR155 ZDHHC7 LIPF GALNT6 TRNP1 CDC42EP1 CYSTM1 CAPN8 ABHD16B ARHGAP12 EEIG1 TRIM73 MIA NKX6-3 DPM2 OSBPL7 CLDN18 MBOAT4 EDEM3 ACER2 SLC4A2 FSIP2
SULT1C2 PGC GPR25 MUC6 ZFPM1 DBR1 PRKCI TFF2 TBX6 KPNA7 SAP30 ADAM28 TM9SF3 SGSM3 RABAC1 HAP1 IFRD2 CAPN9 AFG2A GFUS SYTL2 NMUR2 PSCA FER1L6 CLIC6
CTSE PAX6 TMEM161B VILL ZDHHC20 ZNF764 DGKD MED16 CACFD1 B4GALNT3 SYCP2 ANXA10 NQO1 SLC9A4 SLC60A1 FAR1 BEND3 GALE PLCXD1 ACSM6 RAB27B DCHS2 EIF5A2 HTR1B SLC9A1
DUSP4 ZKSCAN1 LSR EFCAB14 UBL3 FUT9 IFI27 CHIA TEX35 GALNT4 SLC5A5 INF2 S100P KCNK16 BACE2 TRADD BAD NAGPA RFX6 CXCL17 FAM177B JOSD2 REP15 TFF1 GPR142
IDUA BAIAP2L1 RAB27A MMEL1 MCU CCNB3 SHISAL2B SSTR1 C19orf67 MCIDAS C22orf42 LGALS9B SPTSSB CRPPA CCKBR ZNF593 LAMB3 VSIG2 NT5C1B SOX21 CFC1 ACTL10 NR2F6 CFC1B FBXL14
ZBTB7A MUC1 CIMIP2C PET117 ABHD2 FAM221A KCTD19 AVPR1B SLC49A3 SLC9D1 H4C16 BPIFB1 CYP2S1 ZNF579 LFNG PPP1R37 CCKAR CLDN23 GALNT7 TRIP11 ASPHD2 SRMS CACNA1A SEC23IP RDH13
NPAS1 ALDH3A1 SMURF1 PMCH SPATA21 COL2A1 ARFGAP1 MSMB EPN3 FBXL13 PIP4K2C SLC26A5 IGFALS GOLM1 CGA DUSP19 PDIA2 FOXQ1 NOXA1 CNTD1 TNK1 FMO6P LETM2 GCKR NEUROD1
GCNT4 MYEOV RASSF6 FGD4 NTS ERO1B SLC35D3 ZNF444 LPCAT4 SIRT7 FA2H TMPRSS3 GOLGA3 FBXL8 LPAR2 ICA1 TSPAN15 ARRDC1 B3GNT6 ADAMTS13 AQP5 MECOM CDC42BPA MYRF LGALS9C
COLCA1 KAZALD1 TESC C1orf159 MST1R C6orf58 PRR4 PPDPF TMEM238 TSLIG3C GNRH2 JTB KAT14 SLC45A3 SYTL5 FBP2 CA2 ZNF587 RELL1 TOR4A STK32B BCAR1 EIF2AK3 PRDM16 PIM3
PDE4C PTGDR2 GPRC5C MAGIX TPH1 OASL ZP1 RECQL5 LY6H TMED6 ATP11B KCNK1 ANO7 XKR7 KCNK15 QSOX1 ASAP2 GCNT1 ERN2 GRPR PDIA3 CCNO CATSPERB ZNF513 TCP11X2
ATXN7L3B LIPM FMN1 EPN1 LIME1 NKX2-2 KLHL35 SOSTDC1 SLC26A9 SP5 COL11A2 SLC17A9 C3orf49 ISL1 TAGLN2 G6PC2 STARD10 MYDGF PTPRN2 CPA2 SPACA4 FGA MAGI1 CHMP1A CIROZ
TM4SF19 SH3RF1 MICALL2 ANKMY1 P2RX3 RAP1GAP2 ERLN ANKRD22 SPIRE2 TPSD1 RFX1 PLA2G10 VPS37C GPER1 HID1 NPDC1 ASCC2 OSBPL2 ACSL3 ASPHD1 FUT1 KCNH7 LRRC2-AS1 SRC DNM2
HSDL2-AS1 MLPH UNC5CL BTBD17 SMIM11 PWWP2B FIZ1 SLC9A2 COMTD1 AKR1B10 TGFBRAP1 LAMA3 RASEF RNF183 SDF2L1 PDX1 MROH1 VWA2 PPFIBP2 LYPD2 SLC39A11 SLC9A7 NPW DOP1B HDC
RAB40B LRRC59 TCP11X1 LMO4 BCAS1 PSMG4 RIN1 PLXNB2 SIDT2 SPATA12 SPATA20 SLC22A23 TMEM181 SUCNR1 CRACR2B KDELR3 SLC35E1 ZDHHC12 JPT1 CACNG8 TMEM151A NXF2 SPINK13 ST18 CRELD2
MFSD2B UPK1B TRIOBP SHISA6 PIK3C2G LRRC56 SST LYZ INSC PHETA1 SLC41A2 TMPRSS6 FOXA3 SEC16A LIPH TTLL12 ZBTB3 FKBP1B SLC38A11 CA8 C6orf141 RPEL1 GAS8-AS1 NXF2B SUMF2
CLTRN KCNK17 COL9A2 GAK SPRN DSG4 DDX43 RNF223 CHAC1 FAHD2B PPAN-P2RY11 GPR45 FAM120A2P ANGPTL3 NKX2-1 LINC02694 PHLDA2 VSTM5 LLGL2 SVIP C16orf89 MYH13 PLEKHJ1 NMD3 AKR1B15
ANKRD36C SH2D4A HAS3 ADGRG2 IL17REL IMP3 PYCR1 OR7D2 CPD TEDC1 GATA5 SMUG1 LRFN4 VWA7 GIPC1 ARMC7 LYPD6B AMER3 SLCO4A1 BIK ZNF408 CDK5R2 IGFBP2 DAZL ODAM
SPATA6L TLL2 SYT16 CENPV ARFIP2 SCG3 GATA6 FEV SLC52A2 IFNE SCGN RGS7 MAP7D2 CPNE7 DEGS2 SCGB3A2 ASB11 KCNE3 ZNF417 RASSF7 HPDL TMEM38A LGALS3BP TMC5 PSAPL1
GLOD4 H3C10 PRPF40A PUSL1 GFPT1 ZNF668 CACNA2D2 EFHD2 MATCAP2 UBE4A FAM120A TMUB1 INSRR XKR9 GALNT12 SMPD3 OVOL2 SLC50A1 TMEM196 SMIM15 GJA9 PTGER2 CXCL11 SAMD10 CHGB
CREB3L1 SDCBP2 ESRRG SLC16A5 LINC01124 RNPEPL1 SCGB3A1 TTC39A MYCN GDPD1 SEZ6L AKR7A3 EIF2AK1 GCOM1 TP53I13 KATNIP PAEP TLCD3A GSDMB STX1A TNFRSF8 ITPKA FUT8 SACK1H F2RL3
PTPRZ1 IGFBPL1 KCNH8 OR3A1 SLC12A2 SRA1 IMPDH1 EXD3 ARSH C3orf52 SACK1E ATP13A5 STYK1 ATP6V0A2 CFAP73 MED28 SLC10A7 MGAT2 EFNB2 RNF32-DT SPAG4 EML2-AS1 TMPRSS15 MANEA FOXA2
CHRNA7 SH2D3A ALG9 SYT4 BCL2L2-PABPN1 ZNF223 SERPINA4 PROC HPCAL1 SPINK7 TMEM63A PALM3 MIR1199 FHAD1 C2CD4B REG3A FAAP20 KDELR2 TCN1 NFKBIB KHNYN ORM2 OOEP PDF TRPA1
TRAK1 SLC7A11 KCNJ6 INSM1 GALNT3 SFTPA2 CALHM3 ARHGEF16 TMEM63B OLIG2 RGMB TMEM97 GALNT5 TSPO SPINK1 IGSF9 C9orf163 CYB561D2 AKR1C1 ID1 CYP2C8 ACTL6B HTR1E TMEM92 CEP170B
CDK10 TFR2 AXDND1 RTEL1-TNFRSF6B NAPRT ZNHIT2 PCSK1N EPHB3 LTF ARX TMBIM1 GMPPB HIP1R DVL1 CASR MFSD11 CHP1 CREB3L4 SLC44A2 ADAT3 IZUMO1 MIA-RAB4B TTR DHX32 CDHR3
EIF2S2 PPP1R35 S100A5 SLC30A8 UNC13A TRIM46 CDR2L CABP4 TAX1BP3 PET100 SMCO2 PXT1 ABCC3 BHMT SLC2A10 GCNT2P1 GALNT10 DNMBP ZNF785 PTCH1 CHGA LINC01559 UBA6 PIAS4 CELF3
MBD6 DENND11 GPR35 SCG5 PAPSS1 ASAH2B YDJC GRIA4 ZNF837 ARPC1A

Low expression (130):
GNRHR, LIMS4, FLG, CYP7A1, CYP1A1, ZNF788P, AMY1B, PRG2, SLC7A10, TSKS, SCML2, ZNF763, LRIT3, CNTNAP3B, LINC02872, TCP11, TBC1D26, EPHB1, MEIOB, GOLGA6A, NKAIN2, GOLGA6B, C2orf66, DKK2, ELOVL2,
ENDOU, CTNNA3, USP31, ALLC, CERS3, RNF144A, WNT11, CDH23, TEKT4, IL17B, GPR156, ACTN2, TOM1, RBFA, ZNF286A, CNTN6, TAC4, ARMC12, PSMA1, ELMOD1, EBF2, TUBB4A, FAM43B, UROD, CPXM2,
TSSK2, AURKC, HAPLN2, FGF1, EGFLAM, TMPRSS9, LRRC7, GOLGA8J, PCOLCE2, ADAMTSL4-AS1, LINC01545, NANOS3, C7orf57, TMEM40, GALNT15, SHBG, LMO7DN, ACRV1, SLC14A2, CXorf58, MFAP3L, CDKL3, DCAF4L1, NKAPL, ZNF114,
ALDH1A2, PAQR3, AZU1, SLC39A2, PADI1, DCAF8, ZIM2, RWDD1, ANO3, POLR3G, C1QTNF1-AS1, ARK2C, PADI4, PALM2AKAP2, UBC, NTRK2, DNAAF11, MPP1, CCDC3, CDIP1, HES7, SPTA1, TBX18, SDHD, SPMAP2L,
BCL6, MAPT, TEX12, SH2D4B, SLITRK4, ST3GAL3, CYP26B1, CDA, DLX3, TAF6L, LINC01118, C19orf12, NMRK2, METAP2, FIS1, COL11A1, GADL1, NEDD4, ATP1B2, COLQ, AKTIP, CAPN3, FBXO40, P2RY1, CAP2,
CYP46A1, RNASE7, ZFP57, LRRC46, CDRT15P3
